Organism: Homo sapiens
Source: Probes & Drugs

Targets (7):
- RAB9A (RAB9A, member RAS oncogene family): biochemical pActivity 5.5
- NPC1 (NPC intracellular cholesterol transporter 1): biochemical pActivity 5.6
- GLA (galactosidase alpha): biochemical pActivity 4.55
- ALDH1A1 (aldehyde dehydrogenase 1 family member A1): biochemical pActivity 4.55
- HPGD (15-hydroxyprostaglandin dehydrogenase): biochemical pActivity 4.45
- HSD17B10 (hydroxysteroid 17-beta dehydrogenase 10): biochemical pActivity 5.0
- KDM4E (lysine demethylase 4E): biochemical pActivity 5.5

Compound: PD233847
